# purine nucleoside monophosphate metabolic process

Organism: Drosophila melanogaster
Source: Gene Ontology annotations
Aspect: biological process
Evidence codes: IEA electronic annotation

The chemical reactions and pathways involving purine nucleoside monophosphate, a compound consisting of a purine base linked to a ribose or deoxyribose sugar esterified with phosphate on the sugar.

Genes annotated directly (1):
- Nt5b (5' nucleotidase B): involved in, IEA

Further genes annotated to more specific terms (27):
Adk1 Adk2 Adk3 Adsl Adss Ak2 Ak3 AMPdeam Aprt bur CG11089 CG11811 CG13474 CG30103 CG42249 Datp dlg1 dnk Gart NT5E-2 Paics Pfas Prat Prat2 ras
sdt veil

Identifier: GO:0009126
Synonyms: purine nucleoside monophosphate metabolism
Parent terms: is a nucleoside monophosphate metabolic process
Child terms with annotated genes: purine nucleoside monophosphate biosynthetic process (18); purine nucleoside monophosphate catabolic process (4); purine ribonucleoside monophosphate metabolic process (26); purine deoxyribonucleoside monophosphate metabolic process (1)
